SULFALENE
Homo sapiens, DSigDB

Evidence: text mining of abstracts

Genes named with it (16):
- CD4 (CD4 molecule): PMID 23822699, 22348021, 20066735, 24657718, 21271712
- CD40 (CD40 molecule): PMID 20007908, 22891290, 22430952, 24094416, 24255712
- IL10 (interleukin 10): PMID 21736809, 20106610, 22882710, 23872134, 21804232, 22205338
- IL1B (interleukin 1 beta): PMID 20735782, 20071048, 23568206, 20052669, 19882302
- IL4 (interleukin 4): PMID 20106610, 23568206, 23352493, 20929951, 22705947, 22054064
- IL6 (interleukin 6): PMID 22882710, 21804232, 21804232, 23555642, 22197980, 22430952
- INS (insulin): PMID 23538004, 23899653, 24971309, 23414307, 21901256, 23875561
- IRF6 (interferon regulatory factor 6): PMID 23538004, 21544735, 22870816, 24094416, 20621590
- LTF (lactotransferrin): PMID 23332852, 23315725, 24936358, 24072764, 22745059
- MPO (myeloperoxidase): PMID 24451125, 23414307, 21685239, 21988661, 24661407, 19882302
- MYD88 (MYD88 innate immune signal transduction adaptor): PMID 24055352, 23571641, 24814791, 25021968, 24830455
- NELFCD (negative elongation factor complex member C/D): PMID 23275129, 20535450, 20133091, 22088614, 22205338, 20007908
- OPTN (optineurin): PMID 21736809, 23238232, 24151226, 23391223, 23391223, 19714766
- RNASEH2A (ribonuclease H2 subunit A): PMID 22314383, 21788759, 22430952, 22542552, 22542552
- TLR4 (toll like receptor 4): PMID 23555642, 23571641, 24814791, 19882302, 24830455
- TNF (tumor necrosis factor): PMID 23872134, 20735782, 19624730, 20071048, 23568206, 22430952
